# 15588851-Table2

Organism: Homo sapiens
Source: Enrichr library GeneSigDB
Set type: gene signatures transcribed from tables of published papers
Resource: https://pubmed.ncbi.nlm.nih.gov/22110038/

Genes (9):
- BMP2 (bone morphogenetic protein 2)
- FGF1 (fibroblast growth factor 1)
- GABRP (gamma-aminobutyric acid type A receptor subunit pi)
- GH1 (growth hormone 1)
- GRIA2 (glutamate ionotropic receptor AMPA type subunit 2)
- IGF1 (insulin like growth factor 1)
- PDGFRB (platelet derived growth factor receptor beta)
- PTHLH (parathyroid hormone like hormone)
- PTN (pleiotrophin)

Study: PMID:15588851
